Gapdh (glyceraldehyde-3-phosphate dehydrogenase)
Mus musculus, ChIP-Atlas target genes

Method: ChIP-seq peaks within 1 kb of the transcription start site, averaged over public experiments; at most 1,000 genes are listed

Genes ranked by mean peak score (5):
- Asmt (acetylserotonin O-methyltransferase)
- Vmn2r4 (vomeronasal 2, receptor 4)
- Oasl1 (2'-5' oligoadenylate synthetase-like 1)
- Mtor (mechanistic target of rapamycin kinase)
- Csnk2a2 (casein kinase 2, alpha prime polypeptide)
